Organism: Mus musculus
Source: ChIP-Atlas target genes
Method: ChIP-seq peaks within 1 kb of the transcription start site, averaged over public experiments; at most 1,000 genes are listed

Genes ranked by mean peak score (1000):
Hexim1 Necap1 Nufip2 Acox3 Rgcc Myo1h Ylpm1 Dlg4 Scn2a Pdia6 Frg2f1 Foxj3 Zfp629 Asmt Ccng2 Tinf2 Ube3b Kctd10 Sfswap Atxn2l Gaa Mtpn Vps51 Eid2b Trp53rka
Abhd18 Map9 Lnpep Vwa3a Pde1a Usp31 Rnps1 LOC100861969 Chrm5 Ece2 Med23 Wdr26 Lta4h Ptprf Dcaf11 Atxn7l2 Prdm11 Zfp560 Rps29 AW551984 Polr1f Ist1 Nabp2 Lrig1 Il11ra1
Cabp1 Timm50 Zc3h6 Hlcs Coprs Btbd17 Tcaim Rap2a Cenpu Klhdc9 Cltc Zfp148 Lztfl1 H4f16 Hcn3 Slc35e2 Cstf2t Tnr Optc Tpr Odr4 Ppp2r5e Timm21 Fbxo15 Tex14
Foxp2 Zcwpw2 Azi2 Zranb2 Utp3 Nfkbiz Pxk Acvr1c Pafah2 Zfp746 Chordc1 Rubcn Fyttd1 Rbm25 Syt7 Tsn Dazap2 Mmachc Mblac1 Ccdc163 Atxn2 Eapp Ttc14 Actr3 Kcnip4
Gramd1b Il1r2 Slc29a1 Cops8 Txnl4b Dhx38 Megf9 Smarca5 Sf3a3 Ppil3 Nif3l1 Golga7 Gpx8 Tlk2 Cdyl2 Colgalt1 Dnajc10 Mtf2 Ccni 2010109A12Rik Spty2d1 Tsc1 Rufy3 Nsg2 Eloc
Nup153 Tmem144 Slc9a1 Pigo Calm2 Psap Cyp51 Mmp16 Cxxc4 Stx16 Me2 Knl1 Slitrk1 Dusp23 Calm1 Smg7 Msra Ssbp2 H2-DMa Brd2 Madd Nsfl1c Limk2 Kdm3a Zbtb40
Krtap16-1 Mfsd8 Uspl1 Polr3k Nacc2 Ncbp3 Vcf1 Mtnap1 Slc35h1 Kmt2a Lrp12 Kat6a Xrn1 Rex1bd Gpatch4 Poldip3 Mphosph10 Mcee Prkce Comtd1 Phpt1 Slc8a1 Dennd4b Nme1 Fra10ac1
Rab27b Gas7 Mtg1 Zhx3 Slc30a7 Extl2 Ddah2 Cwc22 Mrpl39 Ncam1 Sh3bgrl2 Oga Smarcd1 Rbm39 Top3b Lsg1 Tfap4 Rpl27 Polr2a Mgat4c Dcp1a Smg8 Efcab6 Spg7 Slc33a1
Maco1 Ndufs7 Wdr25 Wars1 Polr3f Dzank1 Fam149b Ecd Lrr1 Hexim2 Adnp Rdm1 Rnf150 D2hgdh Poglut3 Vps35l Rae1 Nr6a1 Dmap1 Selenom Stx18 Hace1 Ptcd2 Mrps27 Sgf29
Ccdc88a Ulk2 Pik3cb Gid4 Eif3d Itgb3bp Ilf2 Guf1 Efcab7 Flywch1 Mob4 Psmg1 Ythdc1 Plekhh3 Iqch Aagab Tmem121b Hipk1 Ap1ar Slc6a15 Arid4a Ap1g1 Srsf1 Rpl21 Pias2
Kansl3 Mfap3l Gtf3c6 Tbcb Polr2i St8sia1 Wwox Ankrd46 Pmepa1 Kif15 Ap3s2 1110059G10Rik Armc8 Zfat Rangap1 Dolpp1 Prmt5 Ska2 Prr11 Gria1 Mlip Drg2 Rev1 Srsf7 Zfp579
Rimklb Zfp341 Clasp2 Rpl37 Mynn Acsf3 Smc5 Msl1 Tfb2m Ptpn2 Cnst Yipf2 Timm29 Tob2 Zfp963 Nfat5 Trappc9 Ints10 Ctnnb1 Coasy Cacybp Usp47 Sla Polg Htra2
Zbtb22 Trim41 Nlgn3 Tax1bp3 Emc6 Zfp959 Tmem242 Tmcc1 Zfp119a Zfp768 Pacsin2 Dynll1 Arid1a Gria2 Zbtb8os Rbbp4 Zfp113 Mettl25 Ccdc59 Btbd8 Slc39a9 Erh Ccdc71l H4c14 Trap1
Ppig Mrpl44 Bzw1 Zcchc7 Ppp6r3 Dnajc11 Mrps31 Calm3 Mettl26 Apc Rabl2 Tbc1d17 Akt1s1 Tma16 Cplane1 Ube2d3 Wwp1 Acad9 Aars2 Slc37a2 Snrpd3 Rpl5 Gucd1 Eif2b5 Mef2a
Fbrs Timm22 Ddx20 Rnd3 Nubp1 Acp2 Eif2s1 Atp6v1d Nus1 Otud4 Mettl9 Ddit4 Csrnp2 Syn1 Srek1ip1 Gnb2 Cwc27 Rpl10a Dpy19l4 Pdk2 Ywhaq Ubb Pde7a Zfp146 Ctnna3
Arhgef7 Zfp955a Anapc5 Raly H4c18 Ttc41 Tmem260 Hsp90b1 Ppil4 Runx1t1 Zfp433 Mpp7 Gm32687 Spred1 Fmc1 A130010J15Rik Stip1 Pip5k1c Tmem134 Lmtk2 Aip Urgcp Slc35b1 Ppp6c Pgs1
Krr1 Bmal1 Tmem167b Spag9 Nuf2 Akirin1 Polr3e Lrp6 Rpl7l1 Fry Tyw5 Maip1 Hps5 Gtf2h1 Katnal1 Mmaa Dcaf10 Rexo4 Dynlt2a2 Dynlt2a3 Dync1li2 Nasp H4c3 Arrb1 Zfp661
Mrps5 Primpol Med11 Ccny Casp3 Pfn2 Wdr89 Rps26 Ddx49 Cope Epha3 Ppip5k2 Lyrm4 Gin1 Fars2 Ap4e1 Tcte3 Ermard Rps7 Kctd5 Gipc1 Cxxc1 Msl3 Sh3glb1 Rai1
Napepld Frat1 Psmd1 Kbtbd3 Eif3f Aasdhppt Tnrc18 Errfi1 Triap1 Rnasek Nup85 Gatc Chmp5 Bag1 Amph Wdr36 Mthfs Gtf2h4 Rsbn1 Ext1 Zmym4 Rbm12 Cpne1 Zfp800 Epc1
Psmd3 Proser1 Nhlrc3 Ncan Gspt1 Ly6g6e Gpcpd1 Setd1a Znrf1 Chrac1 Rbm48 Pex1 Exoc2 Acbd3 Supt20 Ankrd13c Sart3 Pnpla6 Kmt2d Iscu Usp53 Fnbp1l Usp30 Cdk12 Rabggta
Opa1 Dpp9 Srsf9 Smg5 Otog Inava Snrnp48 Gm2237 Lamp1 Prpf39 Pih1d2 Nkapd1 Pgp Bclaf1 Dnaaf10 Ppp1r12b Pno1 Mterf1a Mrpl30 Mitd1 Mrpl23 Uba5 Acad11 Eif4g2 Amd2
Amd1 Slc38a10 Cnot10 Polr1has Polr1h Vars1 Rnf220 Ice1 D17H6S56E-5 Vdac2 Slc25a53 Med6 Wdtc1 Clptm1l Armh3 Zfp142 Bloc1s6 Bcs1l Taf2 Dnm1 Actl6a Spg11 Mterf1b Kdm2a Ticrr
Rprd2 3110040N11Rik Stk38 Snx1 Psmf1 Get1 Ubc Fus Mrpl21 Lrig3 Ighmbp2 Ccdc90b Pogz Crebzf Rnpc3 Nectin1 5730455P16Rik Tmem267 Cfdp1 Cdk11b Maz Kmt5b Timm9 Nudcd3 Exosc5
Bckdha 2700049A03Rik Zmat2 Arfgef1 Wdr24 Btbd10 Ndufb1 Cpsf2 Tbck Nipbl Eif1ad Banf1 Aimp1 AW549877 Zfp422 Itgbl1 Tatdn3 Smarca2 Nsl1 Grp B3galt2 Dohh Ano6 Ssbp1 Myoz1
Mtmr6 Kpnb1 Kif1b Alg1 Chd9 Zbtb12 Tob1 Kmt2b Rita1 Homer1 Ddx54 Zfp143 Rpf1 Sbno1 Tbc1d14 Cmpk1 5031439G07Rik Bmpr2 Tmem91 Prdm15 Gtf2b Dip2b Hint2 Sugct Mplkip
Klhdc4 Pcbp2 Ift46 Cfap298 Zwilch Rpl4 Mysm1 Mmd2 Cep55 Tom1l2 Nrep Drc3 Kctd2 Atp5pd Zscan26 Cbarp Snrnp70 Rsrc2 Kntc1 Crem Celf4 Taf6 Neurod2 Cnpy4 Usp35
Mlec Kctd21 Cul2 Nob1 Dguok Naa15 Tox4 Rab2b Phrf1 Nsun3 Eif3e Kptn Cbx1 Btbd9 Macrod2 Taf4 Slc35a1 Fbxl19 Creb1 Osmr Tfpt Septin11 Prpf31 Atp6v0e Tbp
Tsfm Trmt5 Srd5a3 Slc38a6 D5Ertd579e Ufl1 Rrp15 Rad54l2 Ints4 Cipc Jakmip2 Gtf2a1 Seh1l Mthfsd Uvssa Specc1l Fam133b Izumo1 Ankrd37 Sspn Gm33989 Mcoln1 Pabir1 Dus1l Zfp628
Tuba1a Rpl35a Iqcg Ube4a Rnf113a2 Mpnd Rplp0 Lce1d G3bp1 Ckap5 Tmem120b Cdc42bpb Mrpl11 Entpd7 Zfp868 Pfdn4 Cttnbp2 Agbl5 Klf7 Washc4 Plaa Wbp4 Nudt15 Nrf1 Elf1
Ppp2r1b Elk1 BC003965 Faf1 Etfrf1 Cdc42 Dnai7 Arf3 Zfp637 Rsrp1 Rpl3 Dnttip2 Cpsf6 Aurkaip1 Ambra1 Zzz3 Mrpl16 Rusc2 Nprl3 Ddost Cnot1 Cfap44 Zfp14 Xndc1 Stag1
Rnf121 Flcn Ccne2 Polr2j Pold3 Gucy1b2 Gpatch8 Sp1 Rcor1 Naa30 Tubb4b Nt5c3 Nipsnap2 Rbfox3 Mob3a Izumo4 Alkbh3 Neil1 Mtbp Mrpl13 Mbd2 Psmd12 Zfp866 Taco1 Ppp1r10
Ptov1 Cirbp Aasdh Cacna1s Ascl5 Tpst1 Snap29 Pi4ka Frmd4a Ermardl2 Osbpl2 Mrpl1 Galk2 Fzd1 Cops2 Ufm1 Hmgb1 Zfp609 Stam2 Resf1 Plcg1 Dixdc1 Cops7a Alyref2 Wdr12
Mars2 Carf Adar Rmnd5b Mrps28 Cetn3 Btbd6 Zkscan2 Vps13d Sirt6 Rtel1 Cln8 Ankrd24 Selenof Psma2 Mrpl32 Hs2st1 Gins4 Fbxl14 Fastk Eefsec Plcb1 Arih1 Marchf6 Kdm5b
Hmgn1 Cbfa2t3 Rmnd1 Ndc1 Top6bl Dcph1 Zdhhc3 Haspin Exosc7 Tcf3 Get4 Txnip Arf1 Pten Rps17 Nol8 Ints7 Dtl Cenpp Sptlc1 Snn Nrxn1 Jrk 2410002F23Rik Trpc4ap
Tchp Fzd2 Elavl2 Abca3 Abca17 Vps26c Tmem129 Tacc3 Rnf103 Wiz Tdp2 Bcl7a Acot13 Scyl3 Mthfsl Oxsm Ngly1 Hnrnph1 Med17 Mettl18 BC055324 Ano10 Agfg1 Tbc1d7 Ppp2r5b
Nsa2 Gfm2 Dgat2 Tpcn1 Drc10 Vdac3 Pdap1 Naa40 Lrriq3 Fpgt Bud31 Zbtb21 Rbm34 Tpk1 Gpm6a Eftud2 Dnaaf19 Prr12 Man2c1 Cldn12 Ttll5 Erg28 Ddhd2 Tmem175 Slc25a23
H3f3b Gak Apbb1 Slc35b3 Gne Atp1b2 Abcb8 Mia2 Adprs Spns1 Emc7 Kansl1l Ctnnd1 Trim35 Nomo1 Cul3 Cdiptos Cdipt Cdc42se2 Mon1b Gdpd1 Cd164 Ube2b Ikzf4 Ciao2b
Wdr41 Pemt Eed Dnajc1 Aldh4a1 Zcwpw1 Tm9sf3 Mepce Rbpj Kansl2 Rab33b Itpa Hes6 Rpl34-ps1 Rpl34 Smarcd2 Slbp Kctd9 Cdca2 Wdr45b Pbx1 Hs1bp3 Cfap97 Vps13b Sox11
Ppib Pcyt1a Hspa9 Uhmk1 Iba57 Taf9 Rpn2 Rad17 Prpf18 Mroh8 Glg1 Ak6 Zfpl1 Lrrc7 Cdca5 Slc25a32 Dcaf13 Rasa1 Mrps18c Helq Asah1 Zfp180 Ttc3 Pigp Otof
Wbp2 Tmed3 Rab5b Pex3 Mapk14 Hadhb Hadha Akap10 Adat2 Zxdc Scai Ppp1r12a Dtwd2 Ubfd1 Tmsb10 Fubp1 Ears2 Dnajb4 Xpo4 Tbc1d19 Lrpprc Cadm3 Adgrl1 Yeats4 Mphosph9

Factor: Tbr1 (T-box brain transcription factor 1)
